# positive regulation of glomerular mesangial cell proliferation (GO:0072126)

Organism: Mus musculus
Source: miEAA, GO Annotations indirect mature

microRNAs (41):
- mmu-miR-292a-5p
- mmu-miR-544-5p
- mmu-miR-7b-5p
- mmu-miR-431-5p
- mmu-miR-1960
- mmu-miR-290a-5p
- mmu-miR-1192
- mmu-miR-1912-3p
- mmu-miR-339-5p
- mmu-miR-362-5p
- mmu-miR-155-5p
- mmu-miR-3074-2-3p
- mmu-miR-129-5p
- mmu-miR-1894-5p
- mmu-miR-3097-3p
- mmu-miR-152-3p
- mmu-miR-10a-5p
- mmu-miR-3473d
- mmu-miR-669e-5p
- mmu-miR-677-5p
- mmu-miR-1194
- mmu-miR-329-3p
- mmu-miR-717
- mmu-miR-136-5p
- mmu-miR-539-5p
- mmu-miR-1895
- mmu-miR-3082-5p
- mmu-miR-31-5p
- mmu-miR-5135
- mmu-miR-509-5p
- mmu-miR-674-5p
- mmu-miR-706
- mmu-miR-495-3p
- mmu-miR-148a-3p
- mmu-miR-1933-3p
- mmu-miR-150-5p
- mmu-miR-802-5p
- mmu-miR-148b-3p
- mmu-miR-362-3p
- mmu-miR-10b-5p
- mmu-miR-758-3p
